microRNA set: RP11-159F24.1
Species: Homo sapiens
Database: miEAA, NPInter mature

microRNAs (21):
hsa-miR-106a-3p, hsa-miR-106b-3p, hsa-miR-139-3p, hsa-miR-142-3p, hsa-miR-20b-3p, hsa-miR-302a-3p, hsa-miR-302b-3p, hsa-miR-302d-3p, hsa-miR-302e, hsa-miR-339-5p, hsa-miR-372-3p, hsa-miR-373-3p, hsa-miR-520a-5p, hsa-miR-520b-3p, hsa-miR-520c-3p, hsa-miR-520d-5p, hsa-miR-520e-3p, hsa-miR-520f-3p, hsa-miR-582-3p, hsa-miR-892c-3p, hsa-miR-93-3p
